microRNA set: negative regulation of vascular associated smooth muscle cell proliferation (GO:1904706)
Species: Rattus norvegicus
Database: miEAA, GO Annotations indirect mature

microRNAs (25):
rno-miR-145-5p, rno-miR-216a-5p, rno-miR-26a-5p, rno-miR-212-3p, rno-miR-9a-5p, rno-miR-133a-5p, rno-miR-351-5p, rno-let-7d-5p, rno-miR-29b-1-5p, rno-miR-338-3p, rno-miR-144-3p, rno-miR-21-3p, rno-miR-494-3p, rno-miR-293-5p, rno-miR-141-3p, rno-let-7a-5p, rno-miR-132-3p, rno-miR-29c-3p, rno-miR-27a-5p, rno-miR-222-3p, rno-let-7e-5p, rno-miR-26b-5p, rno-miR-221-3p, rno-miR-21-5p, rno-miR-499-5p
